soluble NSF attachment protein activity
Dictyostelium discoideum, Gene Ontology annotations

Binding to both N-ethylmaleimide-sensitive fusion protein (NSF) and a cis-SNARE complex (i.e. a SNARE complex in which all proteins are associated with the same membrane) and increasing the ATPase activity of NSF, thereby allowing ATP hydrolysis by NSF to disassemble the cis-SNARE complex.

Identifier: GO:0005483
Synonyms: SNAP
Parent terms: is a protein-macromolecule adaptor activity
Aspect: molecular function
Evidence codes: IBA biological aspect of ancestor; IDA direct assay; IEA electronic annotation

Genes annotated directly (2):
- snpA (soluble NSF attachment protein alpha isoform): enables, IDA PMID:10727946; IBA; IEA
- snpC (soluble NSF attachment protein gamma isoform): enables, IDA PMID:10727946; IBA
